Organism: Pseudomonas aeruginosa PAO1
Source: Gene Ontology annotations
Aspect: biological process
Evidence codes: IEA electronic annotation

Genes annotated directly: involved in, IEA (5):
pldA PA2428 ppx PA5089 PA0141

Further genes annotated to more specific terms (273):
accA, accC, accD, aceF, ackA, acpP, acsA1, acsB, adk, algA, algC, amn, apt, arnA, arnB, arnC, arnD, arnE, arnF, arnT, aspP, atpA, atpB, atpC, atpD,
atpE, atpF, atpG, atpH, carA, carB, cdsA, cls, cmk, coaC, coaD, coaE, cyaA, cyaB, cysQ, dgkA, dgt, dut, dxr, dxs, eno, epd, fabZ, fda, fliI,
galU, gap, gcdH, glk, glmM, glmS, glmU, glpD, glpK, gmd, gmk, gpsA, guaA, guaB, ispA, ispD, ispE, ispF, ispG, kdsA, kdsB, kynU, lptA, lpxA, lpxB,
lpxC, lpxD, lpxK, lytB, moaA1, moaA2, moaB1, moaB2, moaC, moaD, moaE, mobA, moeA1, moeA2, msbA, murA, nadA, nadB, nadC, nadD, nadE, napA, ndk, nrdD, nuh,
PA0006, PA0011, PA0144, PA0145, PA0358, PA0387, PA0401, PA0449, PA0581, PA0935, PA1090, PA1211, PA1306, PA1345, PA1572, PA1697, PA1792, PA1823, PA1869, PA1887, PA1944, PA2022, PA2155, PA2268, PA2537,
PA2541, PA2555, PA2693, PA2871, PA3023, PA3025, PA3043, PA3088, PA3219, PA3242, PA3267, PA3334, PA3372, PA3373, PA3374, PA3376, PA3377, PA3378, PA3379, PA3380, PA3389, PA3417, PA3455, PA3480, PA3505,
PA3516, PA3517, PA3559, PA3579, PA3741, PA3818, PA3958, PA4069, PA4149, PA4150, PA4279, PA4339, PA4351, PA4425, PA4548, PA4645, PA4781, PA4789, PA4841, PA4917, PA4949, PA5002, PA5174, PA5176, PA5180,
PA5298, PA5310, PA5371, PA5422, PA5436, PA5439, PA5445, PA5488, PA5519, pagL, pcs, pdxA, pdxB, pdxH, pdxY, pgi, pgk, pgl, pgm, pgpA, pgsA, phnW, phnX, phzG1, phzG2,
plsB, plsX, pncB1, pncB2, pntAA, pntB, ppgL, ppk, pqqB, prs, psd, pslB, pssA, pta, purA, purB, purC, purD, purE, purF, purH, purK, purL, purM, purN,
purT, purU1, purU2, pvdF, pykA, pykF, pyrB, pyrC, pyrD, pyrE, pyrF, pyrG, pyrH, pyrQ, relA, rfaD, rfaE, ribF, rmd, rmlA, rmlB, rmlC, rmlD, rpe, rpiA,
spoT, sth, sucC, sucD, tal, tesB, thiC, thiD, thiE, thiG, thiI, thiL, thyA, tktA, tmk, tpiA, upp, waaA, wbpB, wbpD, wbpE, wbpW, zwf

GO term: phosphorus metabolic process
The chemical reactions and pathways involving the nonmetallic element phosphorus or compounds that contain phosphorus.
Identifier: GO:0006793
Synonyms: phosphorus metabolism
Parent terms: is a metabolic process
Child terms with annotated genes: polyphosphate metabolic process (4); nucleoside triphosphate metabolic process (32); deoxyribonucleoside diphosphate biosynthetic process (1); organic phosphonate metabolic process (11); organophosphate metabolic process (262)
